Disease: Orgasmic Disorder
Species: Homo sapiens
Database: DisGeNET, curated associations
UMLS: C0029261
Class: Mental or Behavioral Dysfunction

Associated genes (6):
- CYP2D6 (cytochrome P450 family 2 subfamily D member 6 (gene/pseudogene)): score 0.30; CTD; 2 papers
- CYP17A1 (cytochrome P450 family 17 subfamily A member 1): score 0.30; CTD; 1 papers
- GRIA1 (glutamate ionotropic receptor AMPA type subunit 1): score 0.30; CTD; 1 papers
- GRIA3 (glutamate ionotropic receptor AMPA type subunit 3): score 0.30; CTD; 1 papers
- GRIK2 (glutamate ionotropic receptor kainate type subunit 2): score 0.30; CTD; 1 papers
- PRL (prolactin): score 0.30; CTD; 2 papers
